CDK20 (cyclin dependent kinase 20)
Homo sapiens, KEA3, PhosphoSitePlus 2021 library

Content: substrates from PhosphoSitePlus

Substrates (2):
- CILK1 (ciliogenesis associated kinase 1)
- CDK2 (cyclin dependent kinase 2)
